Organism: Homo sapiens
Source: ChEA3 tissue library, prostate
Content: genes co-expressed with the factor in samples of this tissue

Co-expressed genes (300):
ACOT11, WTIP, ZNF445, ZNF333, SLC35E3, CCDC125, CFLAR, ZNF814, CHST12, CRYBB2P1, ZNF793, ZNF506, ATXN3, LRCH3, NIBAN3, C2CD3, SLC27A5, KIR3DX1, ENOSF1, PCSK7, HINFP, POLR2J3, RP11-10O17.1, KLRD1, FAM221A,
ECHDC2, MAGI2, GABPB2, HELB, RILPL2, NPIPB4, ZNF562, REV3L, AL023806.1, ZNF875, CATSPER2, OPHN1, AL136097.1, SMAD2, C12orf76, FAM241A, CSPG4P12, SLC14A2, ARL10, AC009060.1, GTF2IRD2B, FAM227A, OLA1P3, PLEKHA5, MBD5,
FGF13, CNKSR3, ARID1B, MTO1, UBAP1L, ANKLE1, AP4S1, KLHL6, ZNF26, APOL4, TRIM56, ERVW-1, TCAF2, METTL21A, AKR1B15, RP11-124L9.2, TTC7B, ZFP14, ZNF891, BAZ2B, RPS6KA5, ICA1L, ACSF3, MTRFR, CYB5R5,
HIF3A, C15orf40, TTLL3, RP11-307A17.2, BCAS3, KYNU, KCNJ5, STARD9, HOOK3, L3MBTL1, AC073333.1, SLC27A1, CACNA1A, DPY19L2P2, AGO3, HLA-DQA1, PDE6A, MDM4, PIGL, STK33, SMG1P7, KLF8, CDKL5, PEX26, ALG11,
ACAP1, SLFN12L, ALPK1, ZNF519, CATSPERG, CCDC122, HERC2P8, REL, RP11-455G16.1, PHYKPL, C4BPB, PCDHA4, TSSC2, ABCA9, HERC2P5, RPL32P3, AP000347.2, NPHP3, CYB5R4, GADL1, PBX1, NOPCHAP1, GSDMB, CCDC30, C5AR2,
MYO1F, UNC80, GK5, ORC4, SLC60A2, ITK, C4orf36, SHROOM4, ZNF439, SHPRH, CARINH, RP11-308D16.2, ZNF483, AOPEP, RPAP2, HYKK, LINC02898, TAF8, PEAK1, ZNF587, ATP9B, ODF2L, RILPL1, ADCY2, INO80C,
MYORG, MACROD2, ZC3H11D, TRMT9B, DRC8, OGG1, CLN5, SCAND2P, GALR1, HYPK, CARD8, ZNF493, TMEM106A, C5AR1, ARL17B, SORBS2, TRIM38, PTCHD1, TEX9, N4BP2L2, DMAC2L, DMD, HEMK1, TPCN2, TCTN1,
PLA2G4C, KCNK6, MLYCD, NKTR, MPV17L, ZNF667, CA5A, WDPCP, SPATA31G1, LTO1, RP5-1000K24.2, TSHZ2, SYTL4, ABCC9, GPRASP1, ZNF554, GSG1, PPP1R12B, ZNF382, ZNF8, RAD51D, ZNF660, TMEM212, ZNF665, SYNE1,
IRGQ, ZNF431, FSIP2, SSTR2, FBXL20, GPR155, SSBP2, LRMDA, ZNF383, FRMD4A, SZT2, RP11-9J18.1, TMEM45A, NEDD4, INTU, ABCA6, ANKRD36, NRDE2, ZNF37BP, ZNF670-ZNF695, STAG3, EFHC1, ZSCAN30, ACACB, TLCD2,
PARP15, CACNB4, LRRC57, ZNF713, MCF2L2, MIPOL1, POU5F2, SPN, ZNF83, SPDYE16, ASPA, SECISBP2, PAPPA, TSLIG3C, KCNE4, B4GALNT2, VPS53, PLEKHM1P1, PPP5D1P, KCNMB1, RP11-188C12.2, HERC2P9, TRIM73, ZNF440, ZNF470,
NHSL2, RABGAP1L, RBMS3, AMN1, ZNF347, AC008072.1, CA5B, SLC22A20P, CACNG8, DIP2C-AS1, ITIH5, TPH2, C8orf34, ZNF587B, FARP1, ASB3, KPNA5, CEP43, MRNIP, CEP112, RYR3, TOGARAM2, CC2D2A, GOLGA2P5, AHI1,
FRK, TVP23C, CTC-281F24.3, TSPAN10, FAM228B, SHC4, ZNF611, SMG6, P2RX4, NLRC3, RABL2B, CAPS2, GPR82, PARD3B, MYLK3, ANKS4B, SCART1, SFI1, CLN3, MORC4, PIEZO2, CGNL1, ANKRD44, NTRK3, ZNF841

Transcription factor: GTF2IRD2 (GTF2I repeat domain containing 2)
